Phenotype: voltage-gated calcium channel activity
Species: Danio rerio
Database: ZFIN single-gene phenotypes, by affected structure or process
Description: Enables the transmembrane transfer of a calcium ion by a voltage-gated channel. A voltage-gated channel is a channel whose open state is dependent on the voltage across the membrane in which it is embedded.
Identifier: GO:0005245
Synonyms: depolarization-activated voltage gated calcium channel activity; depolarization-activated voltage-gated calcium channel; depolarization-activated voltage-gated calcium channel activity; voltage gated calcium channel activity; voltage-dependent calcium channel activity; voltage-gated calcium ion channel activity
Parent terms: is a calcium channel activity; is a voltage-gated monoatomic cation channel activity
Child terms with annotated genes: high voltage-gated calcium channel activity (1)
Aspect: molecular function

Genes whose perturbation gives this phenotype (2):
- atp6v0cb (ATPase H+ transporting V0 subunit cb): (disrupted) knu3Tg + MO1-atp6v0cb ZDB-PUB-101004-1
- ryr1b (ryanodine receptor 1b (skeletal)): (decreased occurrence) ryr1b<mi340/mi340> ZDB-PUB-070711-8

Further genes annotated to more specific terms (1):
- cacna1ab (calcium voltage-gated channel subunit alpha1 Ab)
